Organism: Gallus gallus
Source: miEAA, miRBase Seed family mature

microRNAs (1):
gga-miR-12229-5p

microRNA set: AGCCGGG
